# PGR (progesterone receptor)

Organism: Homo sapiens
Source: ChEA3 tissue library, lymphatic
Content: genes co-expressed with the factor in samples of this tissue

Co-expressed genes (300):
DIXDC1, CH17-64J14.4, GALNT17, XXBAC-BCX360G3.2, XXBAC-BPG554J19.2, KREMEN1, XXBAC-BPG541D20.6, MCEMP1, MTND5P24, RP11-438L7.3, RP11-488C13.1, WIZP1, NPM1P33, MXRA5Y, KRT8P48, HNRNPA3P4, RP4-778K6.1, SYS1-DBNDD2, RP11-39C10.1, RAB1C, AC005488.11, RPL7P32, G6PC2, LIPN, ATP8A2P2,
TAGLN2P1, SMIM1, PGPEP1L, CTD-2207L17.1, ERVFRD-3, AC007229.3, CDSN, LLNLF-173C4.1, HOXD4, RP11-104G3.7, PLEKHA3P1, RP11-177C12.1, RSPH4A, RP11-290L1.4, CCDC74BP1, VN1R2, PLPPR3, RPL5P4, AGBL3, TCEA1P4, GPR141, NUS1P1, NIFKP4, OR5AK4P, HRH4,
SYN3, FOXF2, RASGRP4, RLIMP2, ANKRD34A, AC069368.3, MRPL37P1, RASL11A, DORIP1, COL4A6, GAS2, TPMTP1, EGFLAM, AC006014.8, MTCO1P2, IFITM10, MSS51, LLNLF-173C4.2, SLC49A4, RPL23AP7, URAHP, LMTK2, RP11-497H16.7, CYP4F22, GAS7,
RAB3D, SORT1, NFAM1, RAB6B, RP11-326A19.5, ABC13-47656900H15.1, DSTYK, KLHL2P1, SLC16A12, INSYN2A, ZNF658B, RP11-514O12.4, ADGRE4P, SIX3, AGO4, ADGRE1, NAMPTP1, PPP1R14D, PIGHP1, IGLV1-36, C1orf52, SEMA5B, TMEM170B, COL9A1, KCNMA1,
STK40, EPM2A, ASPDH, WNT11, TESMIN, IRS2, REM2, ZNF438, DOK7, BRD7P4, TREM1, TMEM213, C1orf167, ZNF716, ACOT1, NPAS3, MAPK14, RP11-453N18.1, FBXL22, UST, C1DP1, IRAK3, ULK2, SLC36A4, RAB31,
SOS2, CTD-2006C1.13, RP11-212P7.1, HRH2, ZNF197, TMED7-TICAM2, TP53I3, IL10RB, BTBD19, LCN15, TANGO2, IQSEC2, MIEF2, PICK1, IL6R, TMEM169, ST20, GSDMC, RP11-124L9.6, EFL1P1, LRRC70, FBXW11, RP11-124D2.7, LILRA2, MPP4,
FOXO4, IMPDH1, TECPR2, SPPL2A, PRTN3, CDH23, STAG3L1, H3P6, ENPEP, LPGAT1, AURKC, RMDN2, MACIR, FSD2, RP11-93O17.2, NKD1, DNM3, GPR157, RYR2, LAMA2, CRIPTOP6, FOXK1, ESYT3, TMEM11, ASB18,
CTAGE15, TMEM64, DNAJC5, SAP30L, KIF3A, TRIM25, IGF1R, DOCK8-AS1, ERN2, SPECC1L-ADORA2A, RNF150, PRELID3A, PRSS27, HGF, RP11-175P13.3, RP1-76C18.1, NACC2, AP5B1, TYW1B, SCUBE2, XXYLT1, SLC36A1, REEP1, MMP25, RASIP1,
DIPK2A, CTAGE8, BBS1, TMEM107, GLT1D1, EMC3-AS1, SLC6A6, FLOT2, TMEM267, COQ7, CLEC7A, RP11-515E23.1, SPAST, KXD1, ZBTB7A, EID2, ADAMTS5, CAMK1D, PLEKHH2, SETP5, ELP4, CEBPD, TMC5, CCNJ, RP11-34P13.15,
RNASEL, PGLYRP1, RPS7P11, SAV1, DNAJC25, MBTPS2, POMT2, CAMKK2, TBC1D15, FFAR2, CCDC198, LMTK1, PTAFR, SIPA1L2, RABGGTB, HSD17B1, DNAH7, APBA1, RP11-295K3.1, PSTK, GDPD1, RRAGB, PKD1P5, ARHGEF4, PALB2,
SAMD11, ARB2A, GPHN, RIT1, SSC5D, PIWIL4, CFAP157, ANKRD20A3P, ANKRD33B, SNX13, GCA, PLBD1, ITGA8, MAP3K2, HIPK3, TMEM126A, SAC3D1, NOSTRIN, WDR37, CXCR2, TP53INP2, RAI2, C19orf48P, SERBP1P1, ARHGAP42,
IGIP, FAM8A1, MTF1, DEPTOR, MAMDC2, CAMKK1, WSCD1, AEBP2, BTBD7, GPR153, CTD-2554C21.1, TRO, GATA6, NXNL2, HTN1, RP11-648O15.1, RARB, RALGAPA2, RPL21, GIPC3, MYLIP, MGAM, RP3-449O17.1, C3orf70, EXD1
